Organism: Saccharomyces cerevisiae S288C
Source: Saccharomyces Genome Database phenotype annotations

Genes whose perturbation gives this phenotype (1):
- BUD4 (Bud4p): null, classical genetics, appearance of long ectopic septin fibers in cytoplasm PMID:25217460

Phenotype: cytoskeleton morphology: abnormal (forchlorfenuron)
Parent terms: is a cytoskeleton morphology: abnormal
